# normal histone H4-K20 monomethylation during vegetative growth

Organism: Schizosaccharomyces pombe
Source: PomBase single-locus phenotype annotations

A cellular process phenotype observed in the vegetative growth phase of the life cycle in which monomethylation of lysine at position 20 of histone H4 is normal (i.e. indistinguishable from wild type).

Genes whose perturbation gives this phenotype (1):
- pdp1 (PWWP domain protein Pdp1): pdp1-W65A (amino_acid_mutation, Endogenous, western blot used in manual assertion) PMID:19250904; pdp1-Y63A (amino_acid_mutation, Endogenous, western blot used in manual assertion) PMID:19250904

Further genes annotated to more specific terms (2):
- alp13 (Clr6 histone deacetylase complex, chromodomain subunit Alp13/Eaf3)
- set2 (histone lysine H3-K36 methyltransferase Set2)

Identifier: FYPO:0004220
Synonyms: normal histone H4 K20 monomethylation during vegetative growth; normal histone H4K20me1 during vegetative growth; normal histone lysine H4 K20 monomethylation during vegetative growth
Parent terms: is a normal histone methylation during vegetative growth
Child terms with annotated genes: normal histone H4-K20 monomethylation during mitotic G2/M phase (2); normal histone H4-K20 trimethylation during mitotic G2/M phase (1)
